Kinase: PRKD1 (protein kinase D1)
Species: Homo sapiens
Database: KEA3, PTMsigDB library
Content: substrates from PTMsigDB

Substrates (41):
- AKT1 (AKT serine/threonine kinase 1)
- ARFIP1 (ARF interacting protein 1)
- BAD (BCL2 associated agonist of cell death)
- CACNA1C (calcium voltage-gated channel subunit alpha1 C)
- CERT1 (ceramide transporter 1)
- CFL1 (cofilin 1)
- CREB1 (cAMP responsive element binding protein 1)
- CTNNB1 (catenin beta 1)
- CTTN (cortactin)
- DLC1 (DLC1 Rho GTPase activating protein)
- DNM1L (dynamin 1L)
- HDAC5 (histone deacetylase 5)
- HDAC7 (histone deacetylase 7)
- HSPB1 (heat shock protein family B (small) member 1)
- HSPB6 (heat shock protein family B (small) member 6)
- ITGB4 (integrin subunit beta 4)
- JUN (Jun proto-oncogene, AP-1 transcription factor subunit)
- MAP3K5 (mitogen-activated protein kinase kinase kinase 5)
- MAP4K1 (mitogen-activated protein kinase kinase kinase kinase 1)
- MARK2 (microtubule affinity regulating kinase 2)
- MBP (myelin basic protein)
- MYBPC3 (myosin binding protein C3)
- OSBP (oxysterol binding protein)
- PAK4 (p21 (RAC1) activated kinase 4)
- PI4KB (phosphatidylinositol 4-kinase beta)
- PIP4K2A (phosphatidylinositol-5-phosphate 4-kinase type 2 alpha)
- PPP1R14A (protein phosphatase 1 regulatory inhibitor subunit 14A)
- PRKD1 (protein kinase D1)
- PTRH2 (peptidyl-tRNA hydrolase 2)
- RABEP1 (rabaptin, RAB GTPase binding effector protein 1)
- REM1 (RRAD and GEM like GTPase 1)
- RIN1 (Ras and Rab interactor 1)
- RTKN (rhotekin)
- SNAI1 (snail family transcriptional repressor 1)
- SPHK2 (sphingosine kinase 2)
- SSH1 (slingshot protein phosphatase 1)
- TCAP (titin-cap)
- TFAP2A (transcription factor AP-2 alpha)
- TLR4 (toll like receptor 4)
- TLR5 (toll like receptor 5)
- VASP (vasodilator stimulated phosphoprotein)
